Organism: Mus musculus
Source: Enrichr library MGI Mammalian Phenotype 2017
Set type: genes associated with a phenotype

Genes (121):
- Abcg1 (ATP binding cassette subfamily G member 1)
- Abl1 (Abl proto-oncogene 1, non-receptor tyrosine kinase)
- Ackr3 (atypical chemokine receptor 3)
- Ahr (aryl-hydrocarbon receptor)
- Aire (autoimmune regulator)
- Akna (AT-hook transcription factor)
- Ampd3 (adenosine monophosphate deaminase 3)
- Apoe (apolipoprotein E)
- Atf3 (activating transcription factor 3)
- Bcl6 (B cell leukemia/lymphoma 6)
- Bin3 (bridging integrator 3)
- Bloc1s6 (biogenesis of lysosomal organelles complex-1, subunit 6, pallidin)
- Bmi1 (Bmi1 proto-oncogene, polycomb ring finger)
- Bpifa1 (BPI fold containing family A, member 1)
- Cav1 (caveolin 1, caveolae protein)
- Ccr1 (C-C motif chemokine receptor 1)
- Cd1d1 (CD1d1 antigen)
- Cd44 (CD44 antigen)
- Cd59a (CD59a antigen)
- Cd72 (CD72 antigen)
- Cebpe (CCAAT/enhancer binding protein epsilon)
- Cftr (CF transmembrane conductance regulator)
- Cish (cytokine inducible SH2-containing protein)
- Clca1 (chloride channel accessory 1)
- Clec4d (C-type lectin domain family 4, member d)
- Cmklr1 (chemerin chemokine-like receptor 1)
- Col1a1 (collagen, type I, alpha 1)
- Cox4i2 (cytochrome c oxidase subunit 4I2)
- Crlf2 (cytokine receptor-like factor 2)
- Crocc (ciliary rootlet coiled-coil, rootletin)
- Csf2 (colony stimulating factor 2 (granulocyte-macrophage))
- Csf2rb (colony stimulating factor 2 receptor, beta, low-affinity (granulocyte-macrophage))
- Cxcr3 (C-X-C motif chemokine receptor 3)
- Cyba (cytochrome b-245, alpha polypeptide)
- Dkc1 (dyskeratosis congenita 1, dyskerin)
- Dtx1 (deltex 1, E3 ubiquitin ligase)
- Dusp1 (dual specificity phosphatase 1)
- E2f2 (E2F transcription factor 2)
- E2f3 (E2F transcription factor 3)
- Efs (embryonal Fyn-associated substrate)
- Enpp3 (ectonucleotide pyrophosphatase/phosphodiesterase 3)
- Fbn1 (fibrillin 1)
- Fcgr2b (Fc receptor, IgG, low affinity IIb)
- Fen1 (flap structure specific endonuclease 1)
- Ffar2 (free fatty acid receptor 2)
- Foxo3 (forkhead box O3)
- Foxp3 (forkhead box P3)
- Git2 (GIT ArfGAP 2)
- Gpc3 (glypican 3)
- Gpr132 (G protein-coupled receptor 132)
- Gprc5a (G protein-coupled receptor, family C, group 5, member A)
- Hck (Hck proto-oncogene, Src family tyrosine kinase)
- Hmox1 (heme oxygenase 1)
- Hoxa5 (homeobox A5)
- Ikbke (inhibitor of kappaB kinase epsilon)
- Ikzf1 (IKAROS family zinc finger 1)
- Il2 (interleukin 2)
- Il2ra (interleukin 2 receptor, alpha chain)
- Il33 (interleukin 33)
- Inpp5d (inositol polyphosphate-5-phosphatase D)
- Jam3 (junction adhesion molecule 3)
- Klrc1 (killer cell lectin-like receptor subfamily C, member 1)
- Lat (linker for activation of T cells)
- Lep (leptin)
- Lepr (leptin receptor)
- Lgals3 (lectin, galactose binding, soluble 3)
- Lipa (lipase A, lysosomal acid type)
- Lpar2 (lysophosphatidic acid receptor 2)
- Lta (lymphotoxin A)
- Ltb4r1 (leukotriene B4 receptor 1)
- Man2a1 (mannosidase 2, alpha 1)
- Map3k14 (mitogen-activated protein kinase kinase kinase 14)
- Mark2 (MAP/microtubule affinity regulating kinase 2)
- Mir155 (microRNA 155)
- Mir223 (microRNA 223)
- Mmp10 (matrix metallopeptidase 10)
- Mmp9 (matrix metallopeptidase 9)
- Nckap1l (NCK associated protein 1 like)
- Ndfip1 (Nedd4 family interacting protein 1)
- Nedd4l (neural precursor cell expressed, developmentally down-regulated gene 4-like)
- Nfe2l2 (nuclear factor, erythroid derived 2, like 2)
- Nfkb1 (nuclear factor of kappa light polypeptide gene enhancer in B cells 1, p105)
- Nfkb2 (nuclear factor of kappa light polypeptide gene enhancer in B cells 2, p49/p100)
- Pip4k2c (phosphatidylinositol-5-phosphate 4-kinase, type II, gamma)
- Prdx3 (peroxiredoxin 3)
- Ptpn6 (protein tyrosine phosphatase, non-receptor type 6)
- Ptprc (protein tyrosine phosphatase receptor type C)
- Ptx3 (pentraxin related gene)
- Rag2 (recombination activating gene 2)
- Rela (Rela proto-oncogene, NFKB subunit)
- Relb (Relb proto-oncogene, NFKB subunit)
- Rgs3 (regulator of G-protein signaling 3)
- Rnf128 (ring finger protein 128)
- Rora (RAR-related orphan receptor alpha)
- Runx1 (runt related transcription factor 1)
- Runx3 (runt related transcription factor 3)
- Scara5 (scavenger receptor class A, member 5)
- SERPINB1
- Sftpa1 (surfactant associated protein A1)
- Sftpd (surfactant associated protein D)
- Sh3bp2 (SH3-domain binding protein 2)
- Sharpin (SHANK-associated RH domain interacting protein)
- Sirt1 (sirtuin 1)
- Smad9 (SMAD family member 9)
- Tank (TRAF family member-associated Nf-kappa B activator)
- Thbs1 (thrombospondin 1)
- Timp1 (tissue inhibitor of metalloproteinase 1)
- Tk1 (thymidine kinase 1)
- Tlr4 (toll-like receptor 4)
- Tlr5 (toll-like receptor 5)
- Tmprss2 (transmembrane protease, serine 2)
- Tnf (tumor necrosis factor)
- Tnfrsf1a (tumor necrosis factor receptor superfamily, member 1a)
- Tnfrsf1b (tumor necrosis factor receptor superfamily, member 1b)
- Traf4 (TNF receptor associated factor 4)
- Trp53 (transformation related protein 53)
- Uaca (uveal autoantigen with coiled-coil domains and ankyrin repeats)
- Usp25 (ubiquitin specific peptidase 25)
- Vip (vasoactive intestinal polypeptide)
- Wwtr1 (WW domain containing transcription regulator 1)
- Zap70 (zeta-chain (TCR) associated protein kinase)

Set: MP:0001861 lung inflammation
